# CPLX2

Organism: Homo sapiens
Source: miEAA, NPInter mature

microRNAs (17):
- hsa-miR-1272
- hsa-miR-1322
- hsa-miR-135a-5p
- hsa-miR-135b-3p
- hsa-miR-146a-3p
- hsa-miR-3136-5p
- hsa-miR-329-3p
- hsa-miR-362-3p
- hsa-miR-376c-3p
- hsa-miR-425-3p
- hsa-miR-4301
- hsa-miR-593-3p
- hsa-miR-595
- hsa-miR-625-3p
- hsa-miR-637
- hsa-miR-654-3p
- hsa-miR-765
